# Endogenous Hyperinsulinism

Organism: Homo sapiens
Source: Harmonizome dataset DisGeNET Gene-Disease Associations
Set type: disease
Association: gene-disease associations curated from genetic association studies
Measurement: genetic association by data aggregation from genome-wide association and other genetic association studies

Genes (26):
- CCL2 (C-C motif chemokine ligand 2)
- CD163 (CD163 molecule)
- CD40 (CD40 molecule)
- CD68 (CD68 molecule)
- COL3A1 (collagen type III alpha 1 chain)
- FANCA (FA complementation group A)
- FANCC (FA complementation group C)
- FBN1 (fibrillin 1)
- FCGR3B (Fc gamma receptor IIIb)
- GCG (glucagon)
- GLUD1 (glutamate dehydrogenase 1)
- GPX1 (glutathione peroxidase 1)
- HMOX1 (heme oxygenase 1)
- INS (insulin)
- INSR (insulin receptor)
- IRS1 (insulin receptor substrate 1)
- ITGAM (integrin subunit alpha M)
- LEP (leptin)
- LEPR (leptin receptor)
- MC4R (melanocortin 4 receptor)
- MRC1 (mannose receptor C-type 1)
- NEIL1 (nei like DNA glycosylase 1)
- NOS3 (nitric oxide synthase 3)
- PTPN1 (protein tyrosine phosphatase non-receptor type 1)
- TNF (tumor necrosis factor)
- TSC22D3 (TSC22 domain family member 3)

Link: https://www.disgenet.org/browser/0/1/0/C1257963
